Organism: Homo sapiens
Source: DSigDB
Evidence: ChEMBL activity

Targets (6):
- ALDH1A1 (aldehyde dehydrogenase 1 family member A1): Potency 6309.6 nM
- BAZ2B (bromodomain adjacent to zinc finger domain 2B): Potency 50118.7 nM
- BLM (BLM RecQ like helicase): Potency 25118.9 nM
- HPGD (15-hydroxyprostaglandin dehydrogenase): Potency 28183.8 nM
- MCL1 (MCL1 apoptosis regulator, BCL2 family member): IC50 14687.4 nM
- POLB (DNA polymerase beta): Potency 19952.6 nM

Compound: Cytomel
